Penile freckling
Homo sapiens, Human Phenotype Ontology gene annotations

Multiple pigmented macules located on the skin of the penis.

Identifier: HP:0031447
Parent terms: is a Abnormal penis morphology

Genes with this phenotype in their diseases (6):
- KRT5 (keratin 5): Dowling-Degos disease (ORPHA:79145, occasional)
- PSENEN (presenilin enhancer, gamma-secretase subunit): Dowling-Degos disease (ORPHA:79145, occasional)
- PTEN (phosphatase and tensin homolog): Macrocephaly-intellectual disability-autism syndrome (ORPHA:210548, occasional); macrocephaly-autism syndrome (OMIM:605309, 2/3)
- POGLUT1 (protein O-glucosyltransferase 1): Dowling-Degos disease (ORPHA:79145, occasional)
- POFUT1 (protein O-fucosyltransferase 1): Dowling-Degos disease (ORPHA:79145, occasional)
- HEPACAM (hepatic and glial cell adhesion molecule): Macrocephaly-intellectual disability-autism syndrome (ORPHA:210548, occasional)
